mitotic nuclear bridge organization
Schizosaccharomyces pombe, Gene Ontology annotations

A mitotic cell cycle process which results in the assembly, arrangement, or disassembly of the mitotic nuclear bridge during closed mitosis.

Identifier: GO:0140515
Parent terms: is a mitotic nuclear membrane organization
Aspect: biological process
Evidence codes: IMP mutant phenotype

Genes annotated directly (2):
- ase1 (antiparallel microtubule cross-linking factor Ase1): involved in, IMP PMID:32502403
- les1 (nuclear bridge Ish domain protein Les1): involved in, IMP (happens during mitotic anaphase B) PMID:32848252
